Organism: Mus musculus
Source: Enrichr library MGI Mammalian Phenotype 2017
Set type: genes associated with a phenotype

Genes (21):
Abca5, Acadm, Acadvl, Ackr3, Actc1, Bag3, Bcl6, Chd2, Des, Dmd, Hif3a, Ighmbp2, Lama4, Lmna, mt-Co1, Ppara, Ptcd2, Scn8a, Sos1, Trim54, Vegfa

Set: MP:0004566 myocardial fiber degeneration
